# 19356222-SuppTable4

Organism: Homo sapiens
Source: Harmonizome dataset GeneSigDB Published Gene Signatures
Set type: PubMedID
Association: gene-PubMedID associations by PubMedID of publication reporting gene signature
Measurement: association by data aggregation

Genes (14):
- ALOX15B (arachidonate 15-lipoxygenase type B)
- COL3A1 (collagen type III alpha 1 chain)
- EDF1 (endothelial differentiation related factor 1)
- FGF13 (fibroblast growth factor 13)
- GPD1L (glycerol-3-phosphate dehydrogenase 1 like)
- HOMER3 (homer scaffold protein 3)
- KCTD12 (potassium channel tetramerization domain containing 12)
- MRPL45 (mitochondrial ribosomal protein L45)
- NBEAL2 (neurobeachin like 2)
- PLA2G2A (phospholipase A2 group IIA)
- SEMA4G (semaphorin 4G)
- SFRP4 (secreted frizzled related protein 4)
- SMYD5 (SMYD family member 5)
- VCAN (versican)

Study: PMID:19356222
Link: http://genesigdb.org/genesigdb/signaturedetail.jsp?signatureId=19356222-SuppTable4
